GO term: detection of light stimulus involved in sensory perception
Species: Drosophila melanogaster
Database: Gene Ontology annotations
Description: The series of events in which a light stimulus is received by a cell and converted into a molecular signal as part of the sensory perception of light.
Identifier: GO:0050962
Synonyms: sensory detection of light stimulus; sensory detection of light stimulus during sensory perception; sensory perception, sensory detection of light stimulus; sensory perception, sensory transduction of light stimulus; sensory transduction of light stimulus; sensory transduction of light stimulus during sensory perception
Parent terms: is a detection of light stimulus; is a detection of stimulus involved in sensory perception; part of sensory perception of light stimulus
Child terms with annotated genes: detection of light stimulus involved in visual perception (7); detection of light stimulus involved in magnetoreception (1)
Aspect: biological process
Evidence codes: IMP mutant phenotype

Genes annotated directly (3):
- inaC (inactivation no afterpotential C): involved in, IMP PMID:16914683
- inaD (inactivation no afterpotential D): involved in, IMP PMID:16914683
- trp (transient receptor potential): involved in, IMP PMID:16914683

Further genes annotated to more specific terms (7):
trpl, Trpgamma, Fkbp59, CarT, cry, Fic, cac
